Gene set: NCIH1755
Species: Homo sapiens
Database: Harmonizome dataset CCLE Cell Line Gene Expression Profiles
Description: disease: adenocarcinoma; non-small cell lung cancer (lung primary) (Cell Line Ontology, CLO_0008016)
Set type: cell line
Association: gene-cell line associations by differential expression of gene across cell lines
Measurement: gene expression by microarray

High expression (131):
- RHOXF1 (Rhox homeobox family member 1)
- PRR19 (proline rich 19)
- TDP2 (tyrosyl-DNA phosphodiesterase 2)
- RNASE11 (ribonuclease A family member 11 (inactive))
- SSX3 (SSX family member 3)
- LYPD6 (LY6/PLAUR domain containing 6)
- UQCC1 (ubiquinol-cytochrome c reductase complex assembly factor 1)
- HTR7 (5-hydroxytryptamine receptor 7)
- PTPRN (protein tyrosine phosphatase receptor type N)
- G6PD (glucose-6-phosphate dehydrogenase)
- TFDP3 (transcription factor Dp family member 3)
- PID1 (phosphotyrosine interaction domain containing 1)
- FRZB (frizzled related protein)
- COL4A6 (collagen type IV alpha 6 chain)
- NMT2 (N-myristoyltransferase 2)
- ZSCAN31 (zinc finger and SCAN domain containing 31)
- SMIM43 (small integral membrane protein 43)
- KLRD1 (killer cell lectin like receptor D1)
- LOC100506870
- LOC441601
- PDE7B (phosphodiesterase 7B)
- LYPD6B (LY6/PLAUR domain containing 6B)
- SMOX (spermine oxidase)
- AGFG1 (ArfGAP with FG repeats 1)
- FAM171A1 (family with sequence similarity 171 member A1)
- BMPER (BMP binding endothelial regulator)
- LINC02912 (long independently transcribed non-coding RNA 2912)
- TKTL1 (transketolase like 1)
- DPP10 (dipeptidyl peptidase like 10)
- LAMA3 (laminin subunit alpha 3)
- PACSIN2 (protein kinase C and casein kinase substrate in neurons 2)
- ESS2 (ess-2 spliceosome associated protein)
- STPG1 (sperm tail PG-rich repeat containing 1)
- CALCA (calcitonin related polypeptide alpha)
- HTRA3 (HtrA serine peptidase 3)
- NAIF1 (nuclear apoptosis inducing factor 1)
- PPIF (peptidylprolyl isomerase F)
- MKKS (MKKS centrosomal shuttling protein)
- ST3GAL2 (ST3 beta-galactoside alpha-2,3-sialyltransferase 2)
- CUL2 (cullin 2)
- CENPB (centromere protein B)
- RNF17 (ring finger protein 17)
- FMR1NB (FMR1 neighbor)
- AKR1B1 (aldo-keto reductase family 1 member B)
- PICSAR (P38 inhibited cutaneous squamous cell carcinoma associated lincRNA)
- MYO16 (myosin XVI)
- STAM (signal transducing adaptor molecule)
- DAW1 (dynein assembly factor with WD repeats 1)
- ACKR5 (atypical chemokine receptor 5)
- SLC30A8 (solute carrier family 30 member 8)
- C1QTNF4 (C1q and TNF related 4)
- DGCR2 (DiGeorge syndrome critical region gene 2)
- NPY (neuropeptide Y)
- ZFYVE28 (zinc finger FYVE-type containing 28)
- PTGR1 (prostaglandin reductase 1)
- RBM46 (RNA binding motif protein 46)
- ZFAND2A (zinc finger AN1-type containing 2A)
- KIAA0319 (KIAA0319)
- LOC375196 (uncharacterized LOC375196)
- PGD (phosphogluconate dehydrogenase)
- SSX5 (SSX family member 5)
- NXT2 (nuclear transport factor 2 like export factor 2)
- PARD3 (par-3 family cell polarity regulator)
- TALDO1 (transaldolase 1)
- SIK2 (salt inducible kinase 2)
- FGFRL1 (fibroblast growth factor receptor like 1)
- C6orf52 (chromosome 6 open reading frame 52)
- ADAMTS15 (ADAM metallopeptidase with thrombospondin type 1 motif 15)
- MAGEA10 (MAGE family member A10)
- CSGALNACT1 (chondroitin sulfate N-acetylgalactosaminyltransferase 1)
- GLA (galactosidase alpha)
- SRXN1 (sulfiredoxin 1)
- ZNF880 (zinc finger protein 880)
- CPB2 (carboxypeptidase B2)
- CENPS (centromere protein S)
- LOC100128840
- IGLV5-45 (immunoglobulin lambda variable 5-45)
- MAGEA4 (MAGE family member A4)
- DGCR8 (DGCR8 microprocessor complex subunit)
- JAKMIP3 (Janus kinase and microtubule interacting protein 3)
- PTGES (prostaglandin E synthase)
- NUDT9 (nudix hydrolase 9)
- ZZZ3 (zinc finger ZZ-type containing 3)
- IRX3 (iroquois homeobox 3)
- CFAP95 (cilia and flagella associated protein 95)
- DSCR8 (Down syndrome critical region 8)
- AIFM2 (AIF family member 2, ferroptosis suppressor)
- TBL1X (transducin beta like 1 X-linked)
- KLHL4 (kelch like family member 4)
- LVRN (laeverin)
- SSX1 (SSX family member 1)
- DNAAF11 (dynein axonemal assembly factor 11)
- TXNRD1 (thioredoxin reductase 1)
- UBE2L3 (ubiquitin conjugating enzyme E2 L3)
- RNF24 (ring finger protein 24)
- NINJ1 (ninjurin 1)
- GC (GC vitamin D binding protein)
- U2AF2 (U2 small nuclear RNA auxiliary factor 2)
- CARD19 (caspase recruitment domain family member 19)
- ANKRD29 (ankyrin repeat domain 29)
- MARCHF3 (membrane associated ring-CH-type finger 3)
- YDJC (YdjC chitooligosaccharide deacetylase homolog)
- CTAG2 (cancer/testis antigen 2)
- TMEM131 (transmembrane protein 131)
- SLX4IP (SLX4 interacting protein)
- SLC12A8 (solute carrier family 12 member 8)
- TUBGCP2 (tubulin gamma complex component 2)
- SNORA72 (small nucleolar RNA, H/ACA box 72)
- HAS1 (hyaluronan synthase 1)
- SLC30A1 (solute carrier family 30 member 1)
- FOXRED2 (FAD dependent oxidoreductase domain containing 2)
- DSCR4 (Down syndrome critical region 4)
- KLHL22 (kelch like family member 22)
- CCDC91 (coiled-coil domain containing 91)
- RNF212 (ring finger protein 212)
- TEX14 (testis expressed 14, intercellular bridge forming factor)
- UGT1A8 (UDP glucuronosyltransferase family 1 member A8)
- ARSI (arylsulfatase family member I)
- GCK (glucokinase)
- OR51E1 (olfactory receptor family 51 subfamily E member 1)
- KRABD1 (KRAB domain containing 1)
- CACNA1G (calcium voltage-gated channel subunit alpha1 G)
- NR0B1 (nuclear receptor subfamily 0 group B member 1)
- ADARB1 (adenosine deaminase RNA specific B1)
- UBL4A (ubiquitin like 4A)
- CEP41 (centrosomal protein 41)
- NLN (neurolysin)
- OR51E2 (olfactory receptor family 51 subfamily E member 2)
- ENOX2 (ecto-NOX disulfide-thiol exchanger 2)
- AKR1B10 (aldo-keto reductase family 1 member B10)
- NALCN (sodium leak channel, non-selective)

Low expression (149):
- ETNK1 (ethanolamine kinase 1)
- SPTA1 (spectrin alpha, erythrocytic 1)
- MAP3K9 (mitogen-activated protein kinase kinase kinase 9)
- TERB1 (telomere repeat binding bouquet formation protein 1)
- LIX1 (limb and CNS expressed 1)
- IRGM (immunity related GTPase M)
- RPAIN (RPA interacting protein)
- RAB14 (RAB14, member RAS oncogene family)
- TTC29 (tetratricopeptide repeat domain 29)
- WFDC10A (WAP four-disulfide core domain 10A)
- TIMM22 (translocase of inner mitochondrial membrane 22)
- FGF22 (fibroblast growth factor 22)
- TTC36 (tetratricopeptide repeat domain 36)
- NKAIN3 (sodium/potassium transporting ATPase interacting 3)
- MYLK2 (myosin light chain kinase 2)
- GRAP (GRB2 related adaptor protein)
- OR5J2 (olfactory receptor family 5 subfamily J member 2)
- SMCR8 (SMCR8-C9orf72 complex subunit)
- TAS2R8 (taste 2 receptor member 8)
- S100A13 (S100 calcium binding protein A13)
- DAOA (D-amino acid oxidase activator)
- CNPY1 (canopy FGF signaling regulator 1)
- RASA2 (RAS p21 protein activator 2)
- TSSK4 (testis specific serine kinase 4)
- MAPT-AS1 (MAPT antisense RNA 1)
- GLOD4 (glyoxalase domain containing 4)
- CDC37L1 (cell division cycle 37 like 1, HSP90 cochaperone)
- MYRFL (myelin regulatory factor like)
- LOC100506725
- GNAS (GNAS complex locus)
- WDR88 (WD repeat domain 88)
- EGFEM1P (EGF like and EMI domain containing 1, pseudogene)
- COL6A5 (collagen type VI alpha 5 chain)
- CDKN2B-AS1 (CDKN2B and CDKN2A antisense cis and trans regulatory RNA 1)
- FAM219B (family with sequence similarity 219 member B)
- FERRY3 (FERRY endosomal RAB5 effector complex subunit 3)
- SLCO1C1 (solute carrier organic anion transporter family member 1C1)
- RPS6 (ribosomal protein S6)
- NDUFA9 (NADH:ubiquinone oxidoreductase subunit A9)
- SPMIP2 (sperm microtubule inner protein 2)
- LRCH3 (leucine rich repeats and calponin homology domain containing 3)
- ALX4 (ALX homeobox 4)
- LOC100505718
- ZNF440 (zinc finger protein 440)
- ZFHX2 (zinc finger homeobox 2)
- LINC00574 (long independently transcribed non-coding RNA 574)
- LPO (lactoperoxidase)
- MYH3 (myosin heavy chain 3)
- EYA1 (EYA transcriptional coactivator and phosphatase 1)
- ADH1C (alcohol dehydrogenase 1C (class I), gamma polypeptide)
- NRSN1 (neurensin 1)
- SELENOT (selenoprotein T)
- MIEF2 (mitochondrial elongation factor 2)
- RXFP3 (relaxin family peptide receptor 3)
- FOCAD (focadhesin)
- TTPA (alpha tocopherol transfer protein)
- FAM169BP (family with sequence similarity 169 member B, pseudogene)
- CMTM5 (CKLF like MARVEL transmembrane domain containing 5)
- HBD (hemoglobin subunit delta)
- CFAP107 (cilia and flagella associated protein 107)
- SPO11 (SPO11 initiator of meiotic double strand breaks)
- VCAM1 (vascular cell adhesion molecule 1)
- UCMA (upper zone of growth plate and cartilage matrix associated)
- PCDH15 (protocadherin related 15)
- CAMKK2 (calcium/calmodulin dependent protein kinase kinase 2)
- CCL13 (C-C motif chemokine ligand 13)
- TTC19 (tetratricopeptide repeat domain 19)
- FGR (FGR proto-oncogene, Src family tyrosine kinase)
- MINDY2 (MINDY lysine 48 deubiquitinase 2)
- ALKBH5 (alkB homolog 5, RNA demethylase)
- FAM117A (family with sequence similarity 117 member A)
- PECAM1 (platelet and endothelial cell adhesion molecule 1)
- TRIML2 (tripartite motif family like 2)
- PAFAH1B1 (platelet activating factor acetylhydrolase 1b regulatory subunit 1)
- CDK18 (cyclin dependent kinase 18)
- TRPC5 (transient receptor potential cation channel subfamily C member 5)
- NXN (nucleoredoxin)
- RXFP2 (relaxin family peptide receptor 2)
- GLYATL1 (glycine-N-acyltransferase like 1)
- FAM47A (family with sequence similarity 47 member A)
- CRISP2 (cysteine rich secretory protein 2)
- ALOX12B (arachidonate 12-lipoxygenase, 12R type)
- C19orf44 (chromosome 19 open reading frame 44)
- ZNF644 (zinc finger protein 644)
- TM2D3 (TM2 domain containing 3)
- HOGA1 (4-hydroxy-2-oxoglutarate aldolase 1)
- GNAT3 (G protein subunit alpha transducin 3)
- EN1 (engrailed homeobox 1)
- KBTBD12 (kelch repeat and BTB domain containing 12)
- ZBTB8B (zinc finger and BTB domain containing 8B)
- CECR3 (cat eye syndrome chromosome region, candidate 3)
- ZBBX (zinc finger B-box domain containing)
- KRT14 (keratin 14)
- FGF10 (fibroblast growth factor 10)
- MINK1 (misshapen like kinase 1)
- PANK3 (pantothenate kinase 3)
- ACVRL1 (activin A receptor like type 1)
- ART5 (ADP-ribosyltransferase 5)
- DCST2 (DC-STAMP domain containing 2)
- TSPYL3 (TSPY like 3)
- EPHB1 (EPH receptor B1)
- KLK8 (kallikrein related peptidase 8)
- RCSD1 (RCSD domain containing 1)
- ITGAM (integrin subunit alpha M)
- PDYN (prodynorphin)
- CATSPER2 (cation channel sperm associated 2)
- ELP5 (elongator acetyltransferase complex subunit 5)
- PKD2L2 (polycystin 2 like 2, transient receptor potential cation channel)
- PABPC1L (poly(A) binding protein cytoplasmic 1 like)
- ITPKB (inositol-trisphosphate 3-kinase B)
- IL23R (interleukin 23 receptor)
- OPN1SW (opsin 1, short wave sensitive)
- GSK3B (glycogen synthase kinase 3 beta)
- LOC100506405 (uncharacterized LOC100506405)
- LOC440173
- ZNF763 (zinc finger protein 763)
- NR1I2 (nuclear receptor subfamily 1 group I member 2)
- LINC01816 (long independently transcribed non-coding RNA 1816)
- LOC100505942 (uncharacterized LOC100505942)
- CIMIP2B (ciliary microtubule inner protein 2B)
- NDUFA7 (NADH:ubiquinone oxidoreductase subunit A7)
- FIGLA (folliculogenesis specific bHLH transcription factor)
- OTC (ornithine transcarbamylase)
- NCOR1 (nuclear receptor corepressor 1)
- HOXA11-AS (HOXA11 antisense RNA)
- SRR (serine racemase)
- H6PD (hexose-6-phosphate dehydrogenase/glucose 1-dehydrogenase)
- ACTC1 (actin alpha cardiac muscle 1)
- CRMA (cardiomyocyte maturation associated lncRNA)
- RAB11A (RAB11A, member RAS oncogene family)
- ALDH1L1 (aldehyde dehydrogenase 1 family member L1)
- ZNF823 (zinc finger protein 823)
- LINC00588 (long independently transcribed non-coding RNA 588)
- ITSN2 (intersectin 2)
- NLRP3 (NLR family pyrin domain containing 3)
- VPS13C (vacuolar protein sorting 13 homolog C)
- DUOX1 (dual oxidase 1)
- BCO1 (beta-carotene oxygenase 1)
- SPAG7 (sperm associated antigen 7)
- ANKRD34C (ankyrin repeat domain 34C)
- ST7L (suppression of tumorigenicity 7 like)
- SOD3 (superoxide dismutase 3)
- CMTM1 (CKLF like MARVEL transmembrane domain containing 1)
- INE1 (inactivation escape 1)
- NTN1 (netrin 1)
- OR51B5 (olfactory receptor family 51 subfamily B member 5)
- ZZEF1 (zinc finger ZZ-type and EF-hand domain containing 1)
- CHTOP (chromatin target of PRMT1)
- TLR8 (toll like receptor 8)
